G protein-coupled receptor activity involved in regulation of postsynaptic membrane potential
Canis lupus familiaris, Gene Ontology annotations

A G protein-coupled receptor activity occurring in the postsynaptic membrane that is part of a GPCR signaling pathway that positively regulates ion channel activity in the postsynaptic membrane.

Identifier: GO:0099530
Synonyms: G-protein coupled receptor activity involved in regulation of postsynaptic membrane potential
Parent terms: is a G protein-coupled receptor activity
Aspect: molecular function
Evidence codes: IBA biological aspect of ancestor; IEA electronic annotation

Genes annotated directly (3):
- GRM1 (glutamate metabotropic receptor 1): enables, IBA; IEA
- GRM5 (glutamate metabotropic receptor 5): enables, IBA
- GRID1 (glutamate ionotropic receptor delta type subunit 1): enables, IEA
